Compound: MIRVETUXIMAB SORAVTANSINE
Species: Homo sapiens
Database: DGIdb

Targets (16):
- TUBA4A (tubulin alpha 4a): inhibitor; ChEMBL
- TUBB2A (tubulin beta 2A class IIa): inhibitor; ChEMBL
- TUBA1B (tubulin alpha 1b): inhibitor; ChEMBL
- TUBB3 (tubulin beta 3 class III): inhibitor; ChEMBL
- TUBA1A (tubulin alpha 1a): inhibitor; ChEMBL
- TUBB2B (tubulin beta 2B class IIb): inhibitor; ChEMBL
- TUBB8 (tubulin beta 8 class VIII): inhibitor; ChEMBL
- TUBB4B (tubulin beta 4B class IVb): inhibitor; ChEMBL
- FOLR1 (folate receptor alpha): antibody, binder; ChEMBL, GuideToPharmacology, PharmGKB, TTD
- TUBA3C (tubulin alpha 3c): inhibitor; ChEMBL
- TUBA1C (tubulin alpha 1c): inhibitor; ChEMBL
- TUBB4A (tubulin beta 4A class IVa): inhibitor; ChEMBL
- TUBB6 (tubulin beta 6 class V): inhibitor; ChEMBL
- TUBA3E (tubulin alpha 3e): inhibitor; ChEMBL
- TUBB (tubulin beta class I): inhibitor; ChEMBL
- TUBB1 (tubulin beta 1 class VI): inhibitor; ChEMBL
